Set: Asthma
Species: Homo sapiens
Database: Harmonizome dataset DISEASES Curated Gene-Disease Association Evidence Scores 2025
Description: A chronic respiratory disease manifested as difficulty breathing due to the narrowing of bronchial passageways.. Tendency of the smooth muscle of the tracheobronchial tree to contract more intensely in response to a given stimulus than it does in the response seen in normal individuals. This condition is present in virtually all symptomatic patients with asthma. The most prominent manifestation of this smooth muscle contraction is a decrease in airway caliber that can be readily measured in the pulmonary function laboratory.|A form of bronchial disorder with three distinct components: airway hyper-responsiveness (RESPIRATORY HYPERSENSITIVITY), airway INFLAMMATION, and intermittent AIRWAY OBSTRUCTION. It is characterized by spasmodic contraction of airway smooth muscle, WHEEZING, and dyspnea (DYSPNEA, PAROXYSMAL).|A bronchial disease that is characterized by chronic inflammation and narrowing of the airways, which is caused by a combination of environmental and genetic factors resulting in recurring periods of wheezing (a whistling sound while breathing), chest tightness, shortness of breath, mucus production and coughing. The symptoms appear due to a variety of triggers such as allergens, irritants, respiratory infections, weather changes, excercise, stress, reflux disease, medications, foods and emotional anxiety. (Experimental Factor Ontology, EFO_0000270)
Set type: disease
Association: gene-disease associations by integrating evidence from manual literature curation
Measurement: association by literature curation

Genes (12):
PLA2G7, TBX21, IRAK3, NPSR1, ADAM33, ORMDL3, PTGDR, CDHR3, CHI3L1, DENND1B, MUC7, DPP10
